# protein targeting

Organism: Schizosaccharomyces pombe
Source: Gene Ontology annotations
Aspect: biological process
Evidence codes: IEA electronic annotation

The process of targeting specific proteins to particular regions of the cell, typically membrane-bounded subcellular organelles. Usually requires an organelle specific protein sequence motif.

Genes annotated directly (1):
- sss1 (translocon gamma subunit Sss1): involved in, IEA

Further genes annotated to more specific terms (60):
- akr1 (palmitoyltransferase Akr1)
- ape2 (aminopeptidase Ape2)
- apl5 (AP-3 adaptor complex subunit Apl5)
- aut12 (autophagy associated protein Aut12)
- btf3 (nascent polypeptide-associated complex beta subunit)
- egd2 (nascent polypeptide-associated complex alpha subunit Egd2)
- erf2 (palmitoyltransferase Erf2)
- erf4 (palmitoyltransferase complex subunit Erf4)
- lap2 (aminopeptidase Lap2)
- mrs6 (Rab geranylgeranyltransferase escort protein)
- mvp1 (sorting nexin Mvp1)
- nbr1 (protein Nbr1)
- pex13 (peroxin 13)
- pex14 (protein Pex14)
- pex19 (protein Pex19)
- pex3 (peroxin-3 peroxisome import protein)
- pex7 (peroxin-7)
- pfa3 (palmitoyltransferase Pfa3)
- pfa5 (palmitoyltransferase Pfa5)
- ptb1 (geranylgeranyltransferase type 2 beta subunit Ptb1)
- ptr1 (E3 ubiquitin-protein ligase)
- pub1 (HECT-type ubiquitin-protein ligase E3 Pub1)
- pub2 (HECT-type ubiquitin-protein ligase E3 Pub2)
- pub3 (HECT-type ubiquitin-protein ligase Pub3)
- sbh1 (translocon beta subunit Sbh1)
- sec61 (translocon alpha subunit Sec61)
- sec6102 (translocon subunit Sec61-like protein)
- sec62 (translocation subcomplex subunit Sec62)
- sec63 (translocation subcomplex subunit Sec63)
- sec65 (RNA-binding signal recognition particle subunit Sec65)
- sec66 (translocation subcomplex subunit Sec66)
- sec67 (translocation subcomplex subunit Sec72)
- sec74 (guanyl-nucleotide exchange factor Sec74)
- sgt2 (SGT2 family TPR repeat-containing protein)
- sil1 (protein Sil1)
- snd301 (pho88 family protein)
- snd302 (pho88 family protein)
- spc1 (signal peptidase complex subunit Spc1)
- spc2 (signal peptidase subunit Spc2)
- spc3 (signal peptidase subunit Spc3)
- SPOM_SPAC23D3.13C (guanyl-nucleotide exchange factor)
- SPOM_SPBC1271.05C (zf-AN1 type zinc finger protein, involved in ER membrane translocation)
- SPOM_SPBP4H10.12 (protein with a role in ER insertion of tail-anchored membrane proteins)
- srp101 (signal recognition particle receptor alpha subunit Srp101)
- srp102 (signal recognition particle receptor beta subunit Srp102)
- srp14 (signal recognition particle subunit Srp14)
- srp21 (signal recognition particle subunit Srp21)
- srp54 (RNA-binding signal recognition particle subunit Srp54)
- srp68 (putative signal recognition particle subunit protein)
- srp72 (signal recognition particle subunit Srp72)
- sst2 (AMSH-like ubiquitin-specific protease)
- sst4 (ESCRT 0 complex subunit sst4)
- sst6 (ESCRT I complex subunit Vps23)
- ste24 (zinc metalloprotease Ste24)
- swf1 (palmitoyltransferase Swf1)
- ubc13 (ubiquitin-conjugating enzyme Ubc13)
- vps10 (vacuolar protein sorting receptor vps10)
- vps15 (serine/threonine protein kinase Vps15)
- vps41 (HOPS complex subunit Vps41)
- vps8 (WD repeat-containing protein Vps8)

Identifier: GO:0006605
Parent terms: is a establishment of protein localization
Child terms with annotated genes: protein targeting to membrane (31); protein targeting to vacuole (20); protein targeting to peroxisome (5); protein targeting to ER (26)
